Organism: Homo sapiens
Source: miEAA, NPInter mature

microRNAs (2):
hsa-miR-532-3p hsa-miR-1298-5p

microRNA set: NONHSAG034051
